Organism: Homo sapiens
Source: Harmonizome dataset GO Biological Process Annotations 2023
Set type: biological process
Association: gene-biological process associations from curated gene annotations
Measurement: association by literature curation

Genes (8):
ALOX12, ALOX12B, ALOX15, ALOX15B, ALOXE3, GSTM1, GSTM2, GSTP1

Set: hepoxilin biosynthetic process
The chemical reactions and pathways resulting in the formation of hepoxilins, a class of bioactive icosanoids with roles in the regulation of cell physiology. (Gene Ontology, GO_0051122)
Link: http://amigo.geneontology.org/amigo/term/GO_0051122
